Organism: Homo sapiens
Source: miEAA, GO Annotations indirect mature

microRNAs (1775):
hsa-let-7a-2-3p hsa-let-7a-3p hsa-let-7a-5p hsa-let-7b-3p hsa-let-7b-5p hsa-let-7c-3p hsa-let-7c-5p hsa-let-7d-3p hsa-let-7d-5p hsa-let-7e-5p hsa-let-7f-1-3p hsa-let-7f-2-3p hsa-let-7f-5p hsa-let-7g-3p hsa-let-7g-5p hsa-let-7i-5p hsa-miR-1-3p hsa-miR-1-5p hsa-miR-100-3p hsa-miR-100-5p hsa-miR-101-3p hsa-miR-101-5p hsa-miR-103a-3p hsa-miR-103b hsa-miR-105-5p
hsa-miR-106a-3p hsa-miR-106a-5p hsa-miR-106b-3p hsa-miR-106b-5p hsa-miR-107 hsa-miR-10a-3p hsa-miR-10a-5p hsa-miR-10b-3p hsa-miR-10b-5p hsa-miR-1178-3p hsa-miR-1179 hsa-miR-1180-3p hsa-miR-1184 hsa-miR-1185-1-3p hsa-miR-1185-2-3p hsa-miR-1185-5p hsa-miR-1197 hsa-miR-1202 hsa-miR-1205 hsa-miR-1206 hsa-miR-1207-3p hsa-miR-1207-5p hsa-miR-1208 hsa-miR-122-3p hsa-miR-122-5p
hsa-miR-1224-3p hsa-miR-1224-5p hsa-miR-1225-3p hsa-miR-1226-3p hsa-miR-1226-5p hsa-miR-1227-3p hsa-miR-1228-3p hsa-miR-1228-5p hsa-miR-1229-3p hsa-miR-122b-3p hsa-miR-122b-5p hsa-miR-1231 hsa-miR-1233-3p hsa-miR-1233-5p hsa-miR-1234-3p hsa-miR-1236-3p hsa-miR-1237-3p hsa-miR-1237-5p hsa-miR-1238-3p hsa-miR-1238-5p hsa-miR-124-3p hsa-miR-124-5p hsa-miR-1244 hsa-miR-1245a hsa-miR-1245b-3p
hsa-miR-1247-3p hsa-miR-1249-5p hsa-miR-1250-3p hsa-miR-1251-3p hsa-miR-1252-3p hsa-miR-1252-5p hsa-miR-1253 hsa-miR-1255a hsa-miR-1255b-2-3p hsa-miR-1255b-5p hsa-miR-1256 hsa-miR-125a-3p hsa-miR-125a-5p hsa-miR-125b-2-3p hsa-miR-125b-5p hsa-miR-126-3p hsa-miR-126-5p hsa-miR-1260b hsa-miR-1262 hsa-miR-1264 hsa-miR-1266-3p hsa-miR-1266-5p hsa-miR-1267 hsa-miR-1269b hsa-miR-127-5p
hsa-miR-1270 hsa-miR-1271-3p hsa-miR-1271-5p hsa-miR-1272 hsa-miR-1273h-3p hsa-miR-1273h-5p hsa-miR-1275 hsa-miR-1276 hsa-miR-1277-5p hsa-miR-1278 hsa-miR-128-3p hsa-miR-1281 hsa-miR-1283 hsa-miR-1284 hsa-miR-1285-3p hsa-miR-1285-5p hsa-miR-1287-3p hsa-miR-1288-5p hsa-miR-129-5p hsa-miR-1291 hsa-miR-1292-3p hsa-miR-1293 hsa-miR-1295a hsa-miR-1295b-3p hsa-miR-1295b-5p
hsa-miR-1296-5p hsa-miR-1297 hsa-miR-1298-5p hsa-miR-1301-3p hsa-miR-1302 hsa-miR-1303 hsa-miR-1304-3p hsa-miR-1305 hsa-miR-1306-5p hsa-miR-1307-3p hsa-miR-130a-3p hsa-miR-130b-3p hsa-miR-130b-5p hsa-miR-1321 hsa-miR-1322 hsa-miR-1323 hsa-miR-1324 hsa-miR-134-3p hsa-miR-134-5p hsa-miR-1343-3p hsa-miR-1343-5p hsa-miR-136-3p hsa-miR-136-5p hsa-miR-137-3p hsa-miR-138-1-3p
hsa-miR-138-2-3p hsa-miR-139-3p hsa-miR-139-5p hsa-miR-140-3p hsa-miR-140-5p hsa-miR-141-3p hsa-miR-141-5p hsa-miR-142-3p hsa-miR-142-5p hsa-miR-143-5p hsa-miR-144-3p hsa-miR-145-3p hsa-miR-145-5p hsa-miR-1468-3p hsa-miR-1468-5p hsa-miR-146a-5p hsa-miR-146b-3p hsa-miR-146b-5p hsa-miR-148a-3p hsa-miR-148a-5p hsa-miR-148b-3p hsa-miR-148b-5p hsa-miR-149-3p hsa-miR-149-5p hsa-miR-150-3p
hsa-miR-150-5p hsa-miR-151a-5p hsa-miR-152-3p hsa-miR-153-5p hsa-miR-1537-5p hsa-miR-1538 hsa-miR-155-3p hsa-miR-155-5p hsa-miR-15a-3p hsa-miR-15a-5p hsa-miR-15b-5p hsa-miR-16-1-3p hsa-miR-16-5p hsa-miR-17-3p hsa-miR-17-5p hsa-miR-181a-2-3p hsa-miR-181a-5p hsa-miR-181b-5p hsa-miR-181c-5p hsa-miR-181d-5p hsa-miR-182-5p hsa-miR-1827 hsa-miR-183-3p hsa-miR-183-5p hsa-miR-185-3p
hsa-miR-185-5p hsa-miR-186-3p hsa-miR-186-5p hsa-miR-187-5p hsa-miR-188-5p hsa-miR-18a-3p hsa-miR-18a-5p hsa-miR-1908-3p hsa-miR-1909-3p hsa-miR-190a-3p hsa-miR-190a-5p hsa-miR-190b-5p hsa-miR-191-5p hsa-miR-1910-3p hsa-miR-1910-5p hsa-miR-1911-3p hsa-miR-1912-3p hsa-miR-1913 hsa-miR-1914-3p hsa-miR-1914-5p hsa-miR-1915-3p hsa-miR-192-3p hsa-miR-192-5p hsa-miR-193a-3p hsa-miR-193a-5p
hsa-miR-193b-3p hsa-miR-193b-5p hsa-miR-194-3p hsa-miR-194-5p hsa-miR-195-5p hsa-miR-196a-3p hsa-miR-196a-5p hsa-miR-196b-5p hsa-miR-197-3p hsa-miR-1972 hsa-miR-1976 hsa-miR-198 hsa-miR-199a-3p hsa-miR-199b-3p hsa-miR-19a-3p hsa-miR-19a-5p hsa-miR-19b-1-5p hsa-miR-19b-2-5p hsa-miR-19b-3p hsa-miR-200a-3p hsa-miR-200b-3p hsa-miR-200c-3p hsa-miR-200c-5p hsa-miR-202-3p hsa-miR-202-5p
hsa-miR-203a-3p hsa-miR-203a-5p hsa-miR-203b-3p hsa-miR-203b-5p hsa-miR-204-3p hsa-miR-204-5p hsa-miR-205-3p hsa-miR-205-5p hsa-miR-2052 hsa-miR-2053 hsa-miR-206 hsa-miR-208a-5p hsa-miR-208b-5p hsa-miR-20a-3p hsa-miR-20a-5p hsa-miR-20b-3p hsa-miR-20b-5p hsa-miR-21-3p hsa-miR-21-5p hsa-miR-210-3p hsa-miR-210-5p hsa-miR-211-3p hsa-miR-211-5p hsa-miR-2110 hsa-miR-2113
hsa-miR-2114-3p hsa-miR-2115-3p hsa-miR-2116-5p hsa-miR-2117 hsa-miR-212-5p hsa-miR-214-3p hsa-miR-214-5p hsa-miR-215-5p hsa-miR-216a-3p hsa-miR-216a-5p hsa-miR-216b-5p hsa-miR-217-5p hsa-miR-218-2-3p hsa-miR-218-5p hsa-miR-219a-2-3p hsa-miR-219b-3p hsa-miR-219b-5p hsa-miR-22-3p hsa-miR-22-5p hsa-miR-221-3p hsa-miR-221-5p hsa-miR-222-3p hsa-miR-223-3p hsa-miR-223-5p hsa-miR-224-3p
hsa-miR-224-5p hsa-miR-2276-3p hsa-miR-2278 hsa-miR-2355-3p hsa-miR-2355-5p hsa-miR-2392 hsa-miR-23a-3p hsa-miR-23a-5p hsa-miR-23b-3p hsa-miR-23b-5p hsa-miR-24-3p hsa-miR-2467-3p hsa-miR-25-3p hsa-miR-25-5p hsa-miR-2681-3p hsa-miR-2681-5p hsa-miR-2682-3p hsa-miR-2682-5p hsa-miR-26a-1-3p hsa-miR-26a-2-3p hsa-miR-26a-5p hsa-miR-26b-5p hsa-miR-27a-3p hsa-miR-27b-3p hsa-miR-27b-5p
hsa-miR-28-5p hsa-miR-2861 hsa-miR-2909 hsa-miR-296-3p hsa-miR-296-5p hsa-miR-297 hsa-miR-299-3p hsa-miR-29a-3p hsa-miR-29a-5p hsa-miR-29b-1-5p hsa-miR-29b-2-5p hsa-miR-29c-3p hsa-miR-300 hsa-miR-301a-3p hsa-miR-301b-3p hsa-miR-302a-3p hsa-miR-302a-5p hsa-miR-302b-3p hsa-miR-302c-3p hsa-miR-302c-5p hsa-miR-302d-3p hsa-miR-302e hsa-miR-302f hsa-miR-3064-3p hsa-miR-3064-5p
hsa-miR-3065-3p hsa-miR-3065-5p hsa-miR-3074-3p hsa-miR-30a-3p hsa-miR-30a-5p hsa-miR-30b-3p hsa-miR-30b-5p hsa-miR-30c-1-3p hsa-miR-30c-2-3p hsa-miR-30c-5p hsa-miR-30d-3p hsa-miR-30d-5p hsa-miR-30e-3p hsa-miR-30e-5p hsa-miR-31-3p hsa-miR-31-5p hsa-miR-3115 hsa-miR-3116 hsa-miR-3117-5p hsa-miR-3118 hsa-miR-3119 hsa-miR-3120-3p hsa-miR-3120-5p hsa-miR-3121-3p hsa-miR-3122
hsa-miR-3124-3p hsa-miR-3124-5p hsa-miR-3125 hsa-miR-3127-3p hsa-miR-3129-3p hsa-miR-3129-5p hsa-miR-3130-3p hsa-miR-3130-5p hsa-miR-3133 hsa-miR-3135b hsa-miR-3136-3p hsa-miR-3137 hsa-miR-3139 hsa-miR-3140-3p hsa-miR-3144-3p hsa-miR-3144-5p hsa-miR-3145-3p hsa-miR-3147 hsa-miR-3148 hsa-miR-3150a-3p hsa-miR-3150a-5p hsa-miR-3150b-3p hsa-miR-3150b-5p hsa-miR-3151-5p hsa-miR-3153
hsa-miR-3154 hsa-miR-3155a hsa-miR-3155b hsa-miR-3156-3p hsa-miR-3156-5p hsa-miR-3157-5p hsa-miR-3158-3p hsa-miR-3158-5p hsa-miR-3160-3p hsa-miR-3161 hsa-miR-3162-3p hsa-miR-3163 hsa-miR-3165 hsa-miR-3166 hsa-miR-3167 hsa-miR-3169 hsa-miR-3170 hsa-miR-3173-3p hsa-miR-3173-5p hsa-miR-3174 hsa-miR-3175 hsa-miR-3176 hsa-miR-3178 hsa-miR-3179 hsa-miR-3180-5p
hsa-miR-3183 hsa-miR-3184-5p hsa-miR-3185 hsa-miR-3186-3p hsa-miR-3187-3p hsa-miR-3187-5p hsa-miR-3189-3p hsa-miR-3189-5p hsa-miR-3190-3p hsa-miR-3190-5p hsa-miR-3191-5p hsa-miR-3192-3p hsa-miR-3192-5p hsa-miR-3194-3p hsa-miR-3194-5p hsa-miR-3199 hsa-miR-32-3p hsa-miR-32-5p hsa-miR-3200-5p hsa-miR-3202 hsa-miR-320a-3p hsa-miR-320b hsa-miR-320c hsa-miR-320d hsa-miR-320e
hsa-miR-323a-3p hsa-miR-323a-5p hsa-miR-324-3p hsa-miR-324-5p hsa-miR-325 hsa-miR-326 hsa-miR-328-3p hsa-miR-329-3p hsa-miR-329-5p hsa-miR-330-3p hsa-miR-330-5p hsa-miR-331-3p hsa-miR-335-3p hsa-miR-335-5p hsa-miR-337-3p hsa-miR-338-3p hsa-miR-338-5p hsa-miR-339-5p hsa-miR-33a-3p hsa-miR-33a-5p hsa-miR-33b-3p hsa-miR-340-5p hsa-miR-342-3p hsa-miR-342-5p hsa-miR-345-5p
hsa-miR-346 hsa-miR-34a-3p hsa-miR-34a-5p hsa-miR-34b-3p hsa-miR-34b-5p hsa-miR-34c-3p hsa-miR-34c-5p hsa-miR-3529-3p hsa-miR-3529-5p hsa-miR-3605-5p hsa-miR-3606-3p hsa-miR-3606-5p hsa-miR-3609 hsa-miR-361-3p hsa-miR-361-5p hsa-miR-3611 hsa-miR-3612 hsa-miR-3613-3p hsa-miR-3613-5p hsa-miR-3614-3p hsa-miR-3614-5p hsa-miR-3616-5p hsa-miR-3619-5p hsa-miR-362-3p hsa-miR-362-5p
hsa-miR-3622a-3p hsa-miR-3622a-5p hsa-miR-3622b-3p hsa-miR-3622b-5p hsa-miR-363-3p hsa-miR-363-5p hsa-miR-3646 hsa-miR-3649 hsa-miR-3650 hsa-miR-3651 hsa-miR-3652 hsa-miR-365a-3p hsa-miR-365a-5p hsa-miR-365b-3p hsa-miR-365b-5p hsa-miR-3660 hsa-miR-3661 hsa-miR-3662 hsa-miR-3663-5p hsa-miR-3664-3p hsa-miR-3664-5p hsa-miR-3665 hsa-miR-3666 hsa-miR-3667-3p hsa-miR-3668
hsa-miR-367-3p hsa-miR-367-5p hsa-miR-3671 hsa-miR-3672 hsa-miR-3674 hsa-miR-3675-3p hsa-miR-3678-3p hsa-miR-3679-3p hsa-miR-3679-5p hsa-miR-3680-3p hsa-miR-3681-3p hsa-miR-3682-3p hsa-miR-3684 hsa-miR-3685 hsa-miR-3688-3p hsa-miR-3689a-3p hsa-miR-3689a-5p hsa-miR-3689b-3p hsa-miR-3689b-5p hsa-miR-3689c hsa-miR-3689d hsa-miR-3689e hsa-miR-3689f hsa-miR-3691-3p hsa-miR-3692-3p
hsa-miR-370-3p hsa-miR-3714 hsa-miR-371a-5p hsa-miR-371b-5p hsa-miR-372-3p hsa-miR-372-5p hsa-miR-373-3p hsa-miR-373-5p hsa-miR-374a-3p hsa-miR-374a-5p hsa-miR-374b-5p hsa-miR-375-3p hsa-miR-376a-2-5p hsa-miR-376a-3p hsa-miR-376a-5p hsa-miR-376b-3p hsa-miR-376c-3p hsa-miR-377-3p hsa-miR-377-5p hsa-miR-378a-3p hsa-miR-378a-5p hsa-miR-378g hsa-miR-379-5p hsa-miR-380-3p hsa-miR-380-5p
hsa-miR-381-3p hsa-miR-382-5p hsa-miR-383-3p hsa-miR-383-5p hsa-miR-3907 hsa-miR-3908 hsa-miR-3909 hsa-miR-3910 hsa-miR-3911 hsa-miR-3913-5p hsa-miR-3915 hsa-miR-3916 hsa-miR-3919 hsa-miR-3922-3p hsa-miR-3922-5p hsa-miR-3923 hsa-miR-3924 hsa-miR-3926 hsa-miR-3928-3p hsa-miR-3929 hsa-miR-3934-5p hsa-miR-3935 hsa-miR-3940-5p hsa-miR-3941 hsa-miR-3942-3p
hsa-miR-3943 hsa-miR-3944-5p hsa-miR-3945 hsa-miR-3972 hsa-miR-3973 hsa-miR-3975 hsa-miR-3976 hsa-miR-3978 hsa-miR-409-3p hsa-miR-410-3p hsa-miR-411-5p hsa-miR-412-3p hsa-miR-421 hsa-miR-423-3p hsa-miR-423-5p hsa-miR-424-3p hsa-miR-424-5p hsa-miR-425-3p hsa-miR-425-5p hsa-miR-4251 hsa-miR-4252 hsa-miR-4254 hsa-miR-4255 hsa-miR-4256 hsa-miR-4257
hsa-miR-4258 hsa-miR-4259 hsa-miR-4261 hsa-miR-4262 hsa-miR-4263 hsa-miR-4265 hsa-miR-4267 hsa-miR-4268 hsa-miR-4269 hsa-miR-4270 hsa-miR-4271 hsa-miR-4272 hsa-miR-4273 hsa-miR-4275 hsa-miR-4276 hsa-miR-4277 hsa-miR-4278 hsa-miR-4279 hsa-miR-4282 hsa-miR-4283 hsa-miR-4284 hsa-miR-429 hsa-miR-4293 hsa-miR-4294 hsa-miR-4295
hsa-miR-4296 hsa-miR-4297 hsa-miR-4298 hsa-miR-4300 hsa-miR-4301 hsa-miR-4306 hsa-miR-4307 hsa-miR-4308 hsa-miR-431-5p hsa-miR-4310 hsa-miR-4311 hsa-miR-4313 hsa-miR-4314 hsa-miR-4318 hsa-miR-4319 hsa-miR-432-5p hsa-miR-4320 hsa-miR-4322 hsa-miR-4323 hsa-miR-4324 hsa-miR-4325 hsa-miR-4326 hsa-miR-4328 hsa-miR-433-3p hsa-miR-4330
hsa-miR-4418 hsa-miR-4421 hsa-miR-4422 hsa-miR-4423-3p hsa-miR-4423-5p hsa-miR-4424 hsa-miR-4425 hsa-miR-4426 hsa-miR-4428 hsa-miR-4429 hsa-miR-4430 hsa-miR-4432 hsa-miR-4433a-3p hsa-miR-4433a-5p hsa-miR-4433b-3p hsa-miR-4433b-5p hsa-miR-4434 hsa-miR-4435 hsa-miR-4436b-3p hsa-miR-4436b-5p hsa-miR-4437 hsa-miR-4438 hsa-miR-4441 hsa-miR-4442 hsa-miR-4443
hsa-miR-4444 hsa-miR-4446-5p hsa-miR-4447 hsa-miR-4448 hsa-miR-4452 hsa-miR-4454 hsa-miR-4455 hsa-miR-4456 hsa-miR-4457 hsa-miR-4458 hsa-miR-4460 hsa-miR-4465 hsa-miR-4466 hsa-miR-4468 hsa-miR-4469 hsa-miR-4470 hsa-miR-4472 hsa-miR-4474-3p hsa-miR-4475 hsa-miR-4476 hsa-miR-4477a hsa-miR-4478 hsa-miR-448 hsa-miR-4480 hsa-miR-4481
hsa-miR-4482-3p hsa-miR-4482-5p hsa-miR-4483 hsa-miR-4485-5p hsa-miR-4486 hsa-miR-4487 hsa-miR-4488 hsa-miR-4490 hsa-miR-4491 hsa-miR-4492 hsa-miR-4493 hsa-miR-4494 hsa-miR-4495 hsa-miR-4496 hsa-miR-4498 hsa-miR-449a hsa-miR-449b-3p hsa-miR-449b-5p hsa-miR-449c-3p hsa-miR-449c-5p hsa-miR-4500 hsa-miR-4502 hsa-miR-4503 hsa-miR-4504 hsa-miR-4505
hsa-miR-4506 hsa-miR-4507 hsa-miR-4508 hsa-miR-450a-1-3p hsa-miR-450a-5p hsa-miR-450b-3p hsa-miR-450b-5p hsa-miR-4510 hsa-miR-4511 hsa-miR-4514 hsa-miR-4516 hsa-miR-4517 hsa-miR-4518 hsa-miR-451b hsa-miR-452-3p hsa-miR-452-5p hsa-miR-4521 hsa-miR-4522 hsa-miR-4524a-3p hsa-miR-4524a-5p hsa-miR-4524b-3p hsa-miR-4524b-5p hsa-miR-4525 hsa-miR-4526 hsa-miR-4528
hsa-miR-4529-5p hsa-miR-4530 hsa-miR-4531 hsa-miR-4533 hsa-miR-4536-3p hsa-miR-4536-5p hsa-miR-4537 hsa-miR-4539 hsa-miR-454-3p hsa-miR-454-5p hsa-miR-4540 hsa-miR-455-3p hsa-miR-4632-3p hsa-miR-4632-5p hsa-miR-4634 hsa-miR-4635 hsa-miR-4638-5p hsa-miR-4639-3p hsa-miR-4639-5p hsa-miR-4640-5p hsa-miR-4641 hsa-miR-4643 hsa-miR-4644 hsa-miR-4645-3p hsa-miR-4645-5p
hsa-miR-4646-5p hsa-miR-4647 hsa-miR-4648 hsa-miR-4649-3p hsa-miR-4649-5p hsa-miR-4650-5p hsa-miR-4651 hsa-miR-4652-3p hsa-miR-4653-3p hsa-miR-4654 hsa-miR-4657 hsa-miR-4659a-3p hsa-miR-4659a-5p hsa-miR-4659b-3p hsa-miR-4659b-5p hsa-miR-466 hsa-miR-4661-5p hsa-miR-4662a-5p hsa-miR-4662b hsa-miR-4663 hsa-miR-4664-5p hsa-miR-4665-3p hsa-miR-4665-5p hsa-miR-4666a-3p hsa-miR-4666a-5p
hsa-miR-4666b hsa-miR-4667-3p hsa-miR-4668-3p hsa-miR-4668-5p hsa-miR-4670-3p hsa-miR-4671-3p hsa-miR-4672 hsa-miR-4673 hsa-miR-4674 hsa-miR-4675 hsa-miR-4676-3p hsa-miR-4676-5p hsa-miR-4677-3p hsa-miR-4677-5p hsa-miR-4679 hsa-miR-4680-3p hsa-miR-4680-5p hsa-miR-4681 hsa-miR-4682 hsa-miR-4683 hsa-miR-4684-5p hsa-miR-4685-5p hsa-miR-4687-5p hsa-miR-4688 hsa-miR-4689
hsa-miR-4690-3p hsa-miR-4691-5p hsa-miR-4692 hsa-miR-4693-5p hsa-miR-4694-3p hsa-miR-4695-5p hsa-miR-4696 hsa-miR-4697-3p hsa-miR-4697-5p hsa-miR-4698 hsa-miR-4699-3p hsa-miR-4699-5p hsa-miR-4700-5p hsa-miR-4701-3p hsa-miR-4701-5p hsa-miR-4704-5p hsa-miR-4705 hsa-miR-4707-5p hsa-miR-4708-3p hsa-miR-4708-5p hsa-miR-4709-3p hsa-miR-4709-5p hsa-miR-4710 hsa-miR-4711-3p hsa-miR-4714-5p
hsa-miR-4715-3p hsa-miR-4716-3p hsa-miR-4716-5p hsa-miR-4717-3p hsa-miR-4717-5p hsa-miR-4718 hsa-miR-4719 hsa-miR-4720-3p hsa-miR-4720-5p hsa-miR-4721 hsa-miR-4722-3p hsa-miR-4722-5p hsa-miR-4723-3p hsa-miR-4723-5p hsa-miR-4724-3p hsa-miR-4724-5p hsa-miR-4725-3p hsa-miR-4726-3p hsa-miR-4726-5p hsa-miR-4727-5p hsa-miR-4728-3p hsa-miR-4728-5p hsa-miR-4729 hsa-miR-4731-3p hsa-miR-4731-5p
hsa-miR-4732-5p hsa-miR-4733-3p hsa-miR-4733-5p hsa-miR-4735-5p hsa-miR-4736 hsa-miR-4738-3p hsa-miR-4738-5p hsa-miR-4739 hsa-miR-4740-3p hsa-miR-4741 hsa-miR-4742-5p hsa-miR-4743-3p hsa-miR-4743-5p hsa-miR-4745-3p hsa-miR-4745-5p hsa-miR-4746-3p hsa-miR-4747-3p hsa-miR-4747-5p hsa-miR-4749-3p hsa-miR-4751 hsa-miR-4753-3p hsa-miR-4753-5p hsa-miR-4755-3p hsa-miR-4755-5p hsa-miR-4756-3p
hsa-miR-4756-5p hsa-miR-4757-5p hsa-miR-4758-3p hsa-miR-4758-5p hsa-miR-4759 hsa-miR-4760-3p hsa-miR-4760-5p hsa-miR-4761-3p hsa-miR-4762-3p hsa-miR-4762-5p hsa-miR-4763-3p hsa-miR-4764-3p hsa-miR-4766-5p hsa-miR-4767 hsa-miR-4768-3p hsa-miR-4768-5p hsa-miR-4769-5p hsa-miR-4771 hsa-miR-4772-3p hsa-miR-4772-5p hsa-miR-4773 hsa-miR-4775 hsa-miR-4776-3p hsa-miR-4777-5p hsa-miR-4778-3p
hsa-miR-4779 hsa-miR-4781-3p hsa-miR-4781-5p hsa-miR-4784 hsa-miR-4786-3p hsa-miR-4786-5p hsa-miR-4789-3p hsa-miR-4789-5p hsa-miR-4793-3p hsa-miR-4793-5p hsa-miR-4794 hsa-miR-4795-3p hsa-miR-4795-5p hsa-miR-4796-3p hsa-miR-4797-3p hsa-miR-4797-5p hsa-miR-4798-3p hsa-miR-4799-3p hsa-miR-4799-5p hsa-miR-4801 hsa-miR-4802-3p hsa-miR-4802-5p hsa-miR-4803 hsa-miR-4804-3p hsa-miR-483-3p
hsa-miR-483-5p hsa-miR-484 hsa-miR-485-3p hsa-miR-485-5p hsa-miR-486-3p hsa-miR-486-5p hsa-miR-488-3p hsa-miR-488-5p hsa-miR-489-3p hsa-miR-490-3p hsa-miR-490-5p hsa-miR-491-5p hsa-miR-493-3p hsa-miR-493-5p hsa-miR-494-3p hsa-miR-495-3p hsa-miR-495-5p hsa-miR-496 hsa-miR-497-3p hsa-miR-497-5p hsa-miR-498-5p hsa-miR-4999-5p hsa-miR-499a-3p hsa-miR-499a-5p hsa-miR-499b-3p
hsa-miR-499b-5p hsa-miR-5000-5p hsa-miR-5001-3p hsa-miR-5001-5p hsa-miR-5002-5p hsa-miR-5003-3p hsa-miR-5006-3p hsa-miR-5006-5p hsa-miR-5007-3p hsa-miR-5007-5p hsa-miR-5008-3p hsa-miR-5009-3p hsa-miR-5009-5p hsa-miR-500a-3p hsa-miR-500a-5p hsa-miR-500b-3p hsa-miR-500b-5p hsa-miR-501-3p hsa-miR-501-5p hsa-miR-5010-3p hsa-miR-5010-5p hsa-miR-5011-3p hsa-miR-5011-5p hsa-miR-502-3p hsa-miR-502-5p
hsa-miR-503-3p hsa-miR-503-5p hsa-miR-504-3p hsa-miR-504-5p hsa-miR-505-3p hsa-miR-505-5p hsa-miR-506-3p hsa-miR-507 hsa-miR-508-3p hsa-miR-508-5p hsa-miR-5087 hsa-miR-5088-3p hsa-miR-5088-5p hsa-miR-5089-3p hsa-miR-5089-5p hsa-miR-509-3-5p hsa-miR-509-5p hsa-miR-5090 hsa-miR-5093 hsa-miR-5094 hsa-miR-510-3p hsa-miR-5100 hsa-miR-511-3p hsa-miR-512-3p hsa-miR-513a-3p
hsa-miR-513a-5p hsa-miR-513b-3p hsa-miR-513b-5p hsa-miR-513c-3p hsa-miR-513c-5p hsa-miR-514a-3p hsa-miR-514a-5p hsa-miR-514b-3p hsa-miR-514b-5p hsa-miR-515-3p hsa-miR-516a-3p hsa-miR-516b-3p hsa-miR-517a-3p hsa-miR-517b-3p hsa-miR-517c-3p hsa-miR-5186 hsa-miR-5187-5p hsa-miR-5189-3p hsa-miR-5189-5p hsa-miR-518a-3p hsa-miR-518a-5p hsa-miR-518b hsa-miR-518c-3p hsa-miR-518c-5p hsa-miR-518d-3p
hsa-miR-518d-5p hsa-miR-518e-5p hsa-miR-518f-3p hsa-miR-518f-5p hsa-miR-5190 hsa-miR-5193 hsa-miR-5194 hsa-miR-5195-3p hsa-miR-5195-5p hsa-miR-5196-3p hsa-miR-5196-5p hsa-miR-5197-3p hsa-miR-5197-5p hsa-miR-519a-3p hsa-miR-519a-5p hsa-miR-519b-3p hsa-miR-519b-5p hsa-miR-519c-3p hsa-miR-519c-5p hsa-miR-519d-3p hsa-miR-519e-3p hsa-miR-520a-3p hsa-miR-520a-5p hsa-miR-520b-3p hsa-miR-520c-3p
hsa-miR-520c-5p hsa-miR-520d-3p hsa-miR-520d-5p hsa-miR-520e-3p hsa-miR-520g-3p hsa-miR-520g-5p hsa-miR-520h hsa-miR-522-3p hsa-miR-522-5p hsa-miR-523-5p hsa-miR-524-5p hsa-miR-525-5p hsa-miR-526a-5p hsa-miR-526b-3p hsa-miR-526b-5p hsa-miR-527 hsa-miR-532-3p hsa-miR-532-5p hsa-miR-539-3p hsa-miR-539-5p hsa-miR-541-3p hsa-miR-542-3p hsa-miR-542-5p hsa-miR-543 hsa-miR-544a
hsa-miR-545-3p hsa-miR-545-5p hsa-miR-548a-3p hsa-miR-548a-5p hsa-miR-548aa hsa-miR-548ab hsa-miR-548ac hsa-miR-548ad-5p hsa-miR-548ae-3p hsa-miR-548ae-5p hsa-miR-548ag hsa-miR-548ah-3p hsa-miR-548ah-5p hsa-miR-548ai hsa-miR-548aj-3p hsa-miR-548aj-5p hsa-miR-548ak hsa-miR-548am-3p hsa-miR-548am-5p hsa-miR-548ao-5p hsa-miR-548ap-3p hsa-miR-548ap-5p hsa-miR-548aq-3p hsa-miR-548aq-5p hsa-miR-548ar-3p
hsa-miR-548ar-5p hsa-miR-548as-3p hsa-miR-548as-5p hsa-miR-548at-3p hsa-miR-548at-5p hsa-miR-548au-3p hsa-miR-548au-5p hsa-miR-548av-3p hsa-miR-548av-5p hsa-miR-548aw hsa-miR-548ax hsa-miR-548ay-3p hsa-miR-548ay-5p hsa-miR-548az-3p hsa-miR-548az-5p hsa-miR-548b-3p hsa-miR-548b-5p hsa-miR-548ba hsa-miR-548bb-3p hsa-miR-548bb-5p hsa-miR-548c-3p hsa-miR-548c-5p hsa-miR-548d-3p hsa-miR-548d-5p hsa-miR-548e-3p
hsa-miR-548e-5p hsa-miR-548f-3p hsa-miR-548f-5p hsa-miR-548g-3p hsa-miR-548g-5p hsa-miR-548h-3p hsa-miR-548h-5p hsa-miR-548i hsa-miR-548j-3p hsa-miR-548j-5p hsa-miR-548k hsa-miR-548l hsa-miR-548m hsa-miR-548n hsa-miR-548o-3p hsa-miR-548o-5p hsa-miR-548p hsa-miR-548q hsa-miR-548s hsa-miR-548t-3p hsa-miR-548t-5p hsa-miR-548u hsa-miR-548v hsa-miR-548w hsa-miR-548x-3p
hsa-miR-548x-5p hsa-miR-548y hsa-miR-548z hsa-miR-550a-3-5p hsa-miR-550a-3p hsa-miR-550a-5p hsa-miR-550b-2-5p hsa-miR-550b-3p hsa-miR-551b-5p hsa-miR-552-5p hsa-miR-555 hsa-miR-557 hsa-miR-5571-5p hsa-miR-5572 hsa-miR-558 hsa-miR-5580-3p hsa-miR-5581-5p hsa-miR-5582-3p hsa-miR-5582-5p hsa-miR-5583-3p hsa-miR-5583-5p hsa-miR-5584-5p hsa-miR-5585-3p hsa-miR-5585-5p hsa-miR-5586-3p
hsa-miR-5586-5p hsa-miR-5587-3p hsa-miR-5587-5p hsa-miR-5588-3p hsa-miR-5588-5p hsa-miR-5589-3p hsa-miR-5589-5p hsa-miR-559 hsa-miR-5590-3p hsa-miR-5590-5p hsa-miR-5591-5p hsa-miR-561-3p hsa-miR-562 hsa-miR-563 hsa-miR-564 hsa-miR-567 hsa-miR-5680 hsa-miR-5681a hsa-miR-5683 hsa-miR-5685 hsa-miR-5688 hsa-miR-5689 hsa-miR-5691 hsa-miR-5692a hsa-miR-5692b
hsa-miR-5692c hsa-miR-5693 hsa-miR-5694 hsa-miR-5696 hsa-miR-5697 hsa-miR-5698 hsa-miR-5699-3p hsa-miR-5699-5p hsa-miR-570-3p hsa-miR-570-5p hsa-miR-5700 hsa-miR-5701 hsa-miR-5702 hsa-miR-5703 hsa-miR-5704 hsa-miR-5705 hsa-miR-571 hsa-miR-573 hsa-miR-575 hsa-miR-576-3p hsa-miR-576-5p hsa-miR-577 hsa-miR-578 hsa-miR-5787 hsa-miR-579-3p
hsa-miR-580-3p hsa-miR-580-5p hsa-miR-581 hsa-miR-582-3p hsa-miR-582-5p hsa-miR-583 hsa-miR-584-3p hsa-miR-584-5p hsa-miR-586 hsa-miR-587 hsa-miR-588 hsa-miR-589-5p hsa-miR-590-3p hsa-miR-592 hsa-miR-593-3p hsa-miR-593-5p hsa-miR-597-3p hsa-miR-597-5p hsa-miR-599 hsa-miR-600 hsa-miR-603 hsa-miR-604 hsa-miR-605-3p hsa-miR-605-5p hsa-miR-606
hsa-miR-607 hsa-miR-6071 hsa-miR-6074 hsa-miR-6076 hsa-miR-6077 hsa-miR-6079 hsa-miR-608 hsa-miR-6080 hsa-miR-6083 hsa-miR-6085 hsa-miR-6086 hsa-miR-6089 hsa-miR-6090 hsa-miR-612 hsa-miR-6124 hsa-miR-6127 hsa-miR-6129 hsa-miR-613 hsa-miR-6130 hsa-miR-6131 hsa-miR-6132 hsa-miR-6133 hsa-miR-615-3p hsa-miR-616-3p hsa-miR-616-5p
hsa-miR-617 hsa-miR-619-5p hsa-miR-620 hsa-miR-622 hsa-miR-623 hsa-miR-625-3p hsa-miR-625-5p hsa-miR-627-3p hsa-miR-627-5p hsa-miR-628-3p hsa-miR-629-3p hsa-miR-630 hsa-miR-631 hsa-miR-634 hsa-miR-636 hsa-miR-637 hsa-miR-640 hsa-miR-642a-3p hsa-miR-642b-3p hsa-miR-643 hsa-miR-646 hsa-miR-647 hsa-miR-649 hsa-miR-6499-3p hsa-miR-6499-5p
hsa-miR-650 hsa-miR-6500-3p hsa-miR-6501-3p hsa-miR-6501-5p hsa-miR-6503-3p hsa-miR-6504-3p hsa-miR-6504-5p hsa-miR-6505-3p hsa-miR-6505-5p hsa-miR-6506-5p hsa-miR-6507-3p hsa-miR-6507-5p hsa-miR-6508-3p hsa-miR-6509-3p hsa-miR-6509-5p hsa-miR-651-3p hsa-miR-651-5p hsa-miR-6510-3p hsa-miR-6511a-3p hsa-miR-6511a-5p hsa-miR-6511b-3p hsa-miR-6511b-5p hsa-miR-6512-3p hsa-miR-6512-5p hsa-miR-6513-3p
hsa-miR-6513-5p hsa-miR-6514-3p hsa-miR-6514-5p hsa-miR-6515-3p hsa-miR-6516-3p hsa-miR-6516-5p hsa-miR-652-3p hsa-miR-654-3p hsa-miR-654-5p hsa-miR-655-5p hsa-miR-656-3p hsa-miR-657 hsa-miR-658 hsa-miR-659-5p hsa-miR-660-3p hsa-miR-660-5p hsa-miR-661 hsa-miR-664a-3p hsa-miR-664a-5p hsa-miR-664b-3p hsa-miR-665 hsa-miR-668-3p hsa-miR-668-5p hsa-miR-670-3p hsa-miR-670-5p
hsa-miR-671-5p hsa-miR-6715a-3p hsa-miR-6715b-3p hsa-miR-6715b-5p hsa-miR-6718-5p hsa-miR-6719-3p hsa-miR-6720-3p hsa-miR-6720-5p hsa-miR-6721-5p hsa-miR-6722-3p hsa-miR-6724-5p hsa-miR-6726-5p hsa-miR-6727-3p hsa-miR-6728-5p hsa-miR-6729-3p hsa-miR-6729-5p hsa-miR-6730-3p hsa-miR-6730-5p hsa-miR-6731-3p hsa-miR-6731-5p hsa-miR-6732-3p hsa-miR-6733-5p hsa-miR-6734-3p hsa-miR-6734-5p hsa-miR-6735-3p
hsa-miR-6735-5p hsa-miR-6736-3p hsa-miR-6736-5p hsa-miR-6737-3p hsa-miR-6737-5p hsa-miR-6738-3p hsa-miR-6738-5p hsa-miR-6739-3p hsa-miR-6739-5p hsa-miR-6741-3p hsa-miR-6741-5p hsa-miR-6742-3p hsa-miR-6742-5p hsa-miR-6743-3p hsa-miR-6743-5p hsa-miR-6744-3p hsa-miR-6745 hsa-miR-6746-5p hsa-miR-6747-3p hsa-miR-6747-5p hsa-miR-6748-3p hsa-miR-6748-5p hsa-miR-6749-3p hsa-miR-6749-5p hsa-miR-675-3p
hsa-miR-675-5p hsa-miR-6750-3p hsa-miR-6751-5p hsa-miR-6752-3p hsa-miR-6752-5p hsa-miR-6753-5p hsa-miR-6754-3p hsa-miR-6754-5p hsa-miR-6756-3p hsa-miR-6756-5p hsa-miR-6757-3p hsa-miR-6758-5p hsa-miR-6759-5p hsa-miR-676-3p hsa-miR-676-5p hsa-miR-6760-3p hsa-miR-6760-5p hsa-miR-6761-5p hsa-miR-6762-3p hsa-miR-6762-5p hsa-miR-6763-3p hsa-miR-6763-5p hsa-miR-6764-3p hsa-miR-6764-5p hsa-miR-6765-3p
hsa-miR-6766-5p hsa-miR-6768-3p hsa-miR-6769a-5p hsa-miR-6769b-3p hsa-miR-6769b-5p hsa-miR-6770-5p hsa-miR-6771-3p hsa-miR-6771-5p hsa-miR-6773-3p hsa-miR-6773-5p hsa-miR-6774-5p hsa-miR-6775-3p hsa-miR-6775-5p hsa-miR-6776-3p hsa-miR-6776-5p hsa-miR-6777-3p hsa-miR-6778-3p hsa-miR-6778-5p hsa-miR-6779-5p hsa-miR-6780a-3p hsa-miR-6780a-5p hsa-miR-6780b-5p hsa-miR-6781-3p hsa-miR-6781-5p hsa-miR-6782-5p
hsa-miR-6783-3p hsa-miR-6783-5p hsa-miR-6784-3p hsa-miR-6785-5p hsa-miR-6787-3p hsa-miR-6788-5p hsa-miR-6789-3p hsa-miR-6789-5p hsa-miR-6790-3p hsa-miR-6791-3p hsa-miR-6792-3p hsa-miR-6792-5p hsa-miR-6793-3p hsa-miR-6793-5p hsa-miR-6794-3p hsa-miR-6794-5p hsa-miR-6796-3p hsa-miR-6796-5p hsa-miR-6797-3p hsa-miR-6797-5p hsa-miR-6798-5p hsa-miR-6799-3p hsa-miR-6799-5p hsa-miR-6800-3p hsa-miR-6800-5p
hsa-miR-6801-3p hsa-miR-6801-5p hsa-miR-6803-5p hsa-miR-6805-3p hsa-miR-6806-5p hsa-miR-6807-3p hsa-miR-6807-5p hsa-miR-6808-5p hsa-miR-6809-3p hsa-miR-6809-5p hsa-miR-6810-3p hsa-miR-6811-3p hsa-miR-6811-5p hsa-miR-6812-5p hsa-miR-6813-5p hsa-miR-6814-5p hsa-miR-6815-3p hsa-miR-6815-5p hsa-miR-6818-3p hsa-miR-6819-3p hsa-miR-6819-5p hsa-miR-6821-3p hsa-miR-6821-5p hsa-miR-6822-3p hsa-miR-6823-3p
hsa-miR-6823-5p hsa-miR-6824-3p hsa-miR-6824-5p hsa-miR-6825-5p hsa-miR-6826-3p hsa-miR-6826-5p hsa-miR-6827-5p hsa-miR-6828-3p hsa-miR-6828-5p hsa-miR-6829-3p hsa-miR-6830-5p hsa-miR-6831-3p hsa-miR-6832-3p hsa-miR-6832-5p hsa-miR-6833-3p hsa-miR-6833-5p hsa-miR-6834-3p hsa-miR-6835-3p hsa-miR-6835-5p hsa-miR-6836-3p hsa-miR-6836-5p hsa-miR-6837-3p hsa-miR-6837-5p hsa-miR-6838-3p hsa-miR-6838-5p
hsa-miR-6840-3p hsa-miR-6842-3p hsa-miR-6842-5p hsa-miR-6843-3p hsa-miR-6844 hsa-miR-6845-3p hsa-miR-6845-5p hsa-miR-6846-5p hsa-miR-6847-3p hsa-miR-6848-3p hsa-miR-6848-5p hsa-miR-6849-3p hsa-miR-6851-5p hsa-miR-6852-3p hsa-miR-6852-5p hsa-miR-6853-3p hsa-miR-6855-5p hsa-miR-6856-3p hsa-miR-6856-5p hsa-miR-6858-3p hsa-miR-6858-5p hsa-miR-6859-3p hsa-miR-6859-5p hsa-miR-6860 hsa-miR-6862-3p
hsa-miR-6864-3p hsa-miR-6865-5p hsa-miR-6866-3p hsa-miR-6866-5p hsa-miR-6867-5p hsa-miR-6868-3p hsa-miR-6868-5p hsa-miR-6870-3p hsa-miR-6870-5p hsa-miR-6871-3p hsa-miR-6871-5p hsa-miR-6872-3p hsa-miR-6873-3p hsa-miR-6873-5p hsa-miR-6874-3p hsa-miR-6875-3p hsa-miR-6876-5p hsa-miR-6877-3p hsa-miR-6878-3p hsa-miR-6878-5p hsa-miR-6879-5p hsa-miR-6880-5p hsa-miR-6881-3p hsa-miR-6881-5p hsa-miR-6882-3p
hsa-miR-6883-3p hsa-miR-6883-5p hsa-miR-6884-5p hsa-miR-6885-3p hsa-miR-6886-3p hsa-miR-6887-3p hsa-miR-6888-3p hsa-miR-6888-5p hsa-miR-6889-3p hsa-miR-6890-3p hsa-miR-6890-5p hsa-miR-6891-5p hsa-miR-6892-5p hsa-miR-6893-3p hsa-miR-6893-5p hsa-miR-6894-5p hsa-miR-6895-3p hsa-miR-6895-5p hsa-miR-7-1-3p hsa-miR-7-2-3p hsa-miR-7-5p hsa-miR-708-3p hsa-miR-708-5p hsa-miR-7106-3p hsa-miR-7106-5p
hsa-miR-7107-5p hsa-miR-7108-3p hsa-miR-7110-3p hsa-miR-7110-5p hsa-miR-7111-3p hsa-miR-7111-5p hsa-miR-7112-5p hsa-miR-7113-3p hsa-miR-7113-5p hsa-miR-7114-5p hsa-miR-7151-3p hsa-miR-7153-3p hsa-miR-7153-5p hsa-miR-7154-5p hsa-miR-7155-3p hsa-miR-7155-5p hsa-miR-7156-3p hsa-miR-7156-5p hsa-miR-7157-3p hsa-miR-7157-5p hsa-miR-7158-3p hsa-miR-7159-3p hsa-miR-7159-5p hsa-miR-7160-5p hsa-miR-7161-3p
hsa-miR-7161-5p hsa-miR-7162-3p hsa-miR-7162-5p hsa-miR-744-3p hsa-miR-744-5p hsa-miR-758-5p hsa-miR-759 hsa-miR-760 hsa-miR-761 hsa-miR-762 hsa-miR-764 hsa-miR-765 hsa-miR-766-3p hsa-miR-766-5p hsa-miR-767-5p hsa-miR-769-3p hsa-miR-769-5p hsa-miR-7702 hsa-miR-7703 hsa-miR-7843-3p hsa-miR-7843-5p hsa-miR-7844-5p hsa-miR-7845-5p hsa-miR-7847-3p hsa-miR-7849-3p
hsa-miR-7850-5p hsa-miR-7851-3p hsa-miR-7853-5p hsa-miR-7855-5p hsa-miR-7856-5p hsa-miR-7976 hsa-miR-7977 hsa-miR-802 hsa-miR-8052 hsa-miR-8054 hsa-miR-8055 hsa-miR-8057 hsa-miR-8058 hsa-miR-8060 hsa-miR-8061 hsa-miR-8063 hsa-miR-8064 hsa-miR-8066 hsa-miR-8069 hsa-miR-8070 hsa-miR-8073 hsa-miR-8074 hsa-miR-8077 hsa-miR-8079 hsa-miR-8080
hsa-miR-8083 hsa-miR-8085 hsa-miR-8087 hsa-miR-8088 hsa-miR-8485 hsa-miR-873-5p hsa-miR-874-3p hsa-miR-875-5p hsa-miR-876-3p hsa-miR-876-5p hsa-miR-877-3p hsa-miR-877-5p hsa-miR-885-3p hsa-miR-885-5p hsa-miR-887-5p hsa-miR-888-3p hsa-miR-888-5p hsa-miR-889-3p hsa-miR-890 hsa-miR-891b hsa-miR-892c-3p hsa-miR-9-3p hsa-miR-9-5p hsa-miR-920 hsa-miR-921
hsa-miR-924 hsa-miR-92a-1-5p hsa-miR-92a-2-5p hsa-miR-92a-3p hsa-miR-92b-3p hsa-miR-93-3p hsa-miR-93-5p hsa-miR-935 hsa-miR-938 hsa-miR-939-3p hsa-miR-939-5p hsa-miR-940 hsa-miR-941 hsa-miR-942-3p hsa-miR-942-5p hsa-miR-943 hsa-miR-944 hsa-miR-95-5p hsa-miR-9500 hsa-miR-96-3p hsa-miR-96-5p hsa-miR-98-3p hsa-miR-98-5p hsa-miR-99a-5p hsa-miR-99b-5p

microRNA set: mRNA splicing, via spliceosome (GO:0000398)
